microRNA family: miR-496a-3p.1
Species: Mus musculus
Database: TargetScan Mouse
Method: predicted from conserved seed matches in 3' UTRs; 8mer sites are usually the strongest, then 7mer-m8 and 7mer-A1

Predicted targets whose best site is 7mer-1a (13):
- 1110002L01Rik (RIKEN cDNA 1110002L01 gene)
- Chmp5 (charged multivesicular body protein 5)
- Fgf16 (fibroblast growth factor 16)
- Foxf2 (forkhead box F2)
- Hecw1 (HECT, C2 and WW domain containing E3 ubiquitin protein ligase 1)
- Klf4 (Kruppel-like transcription factor 4 (gut))
- Pde3a (phosphodiesterase 3A, cGMP inhibited)
- Rhpn2 (rhophilin, Rho GTPase binding protein 2)
- Rnf146 (ring finger protein 146)
- Slitrk3 (SLIT and NTRK-like family, member 3)
- Tacc1 (transforming, acidic coiled-coil containing protein 1)
- Tcerg1 (transcription elongation regulator 1 (CA150))
- Usp31 (ubiquitin specific peptidase 31)

Predicted targets whose best site is 7mer-m8 (41):
- Foxa1 (forkhead box A1)
- Inip (INTS3 and NABP interacting protein)
- Kcmf1 (potassium channel modulatory factor 1)
- Cnot2 (CCR4-NOT transcription complex, subunit 2)
- Mllt1 (myeloid/lymphoid or mixed-lineage leukemia; translocated to, 1)
- Ncoa5 (nuclear receptor coactivator 5)
- Eef1akmt2 (EEF1A lysine methyltransferase 2)
- Cxadr (coxsackie virus and adenovirus receptor)
- Med13 (mediator complex subunit 13)
- Ro60 (Ro60, Y RNA binding protein)
- Msh6 (mutS homolog 6)
- Elmo2 (engulfment and cell motility 2)
- Cep72 (centrosomal protein 72)
- Zfp365 (zinc finger protein 365)
- Akap5 (A kinase anchor protein 5)
- Six6 (sine oculis-related homeobox 6)
- Lvrn (laeverin)
- Ndst1 (N-deacetylase/N-sulfotransferase (heparan glucosaminyl) 1)
- Nova1 (NOVA alternative splicing regulator 1)
- Dnaaf2 (dynein, axonemal assembly factor 2)
- Igsf10 (immunoglobulin superfamily, member 10)
- C1ql3 (C1q-like 3)
- Cntln (centlein, centrosomal protein)
- Stat5b (signal transducer and activator of transcription 5B)
- Sbk1 (SH3-binding kinase 1)
- Gcgr (glucagon receptor)
- Srf (serum response factor)
- Pik3ca (phosphatidylinositol-4,5-bisphosphate 3-kinase catalytic subunit alpha)
- Flrt2 (fibronectin leucine rich transmembrane protein 2)
- Dtna (dystrobrevin alpha)
- Traf7 (TNF receptor-associated factor 7)
- Khnyn (KH and NYN domain containing)
- Cacna2d4 (calcium channel, voltage-dependent, alpha 2/delta subunit 4)
- Mapre1 (microtubule-associated protein, RP/EB family, member 1)
- Arhgef6 (Rac/Cdc42 guanine nucleotide exchange factor 6)
- Pax6 (paired box 6)
- Rora (RAR-related orphan receptor alpha)
- Fgfr2 (fibroblast growth factor receptor 2)
- Ppp4c (protein phosphatase 4, catalytic subunit)
- Marchf3 (membrane associated ring-CH-type finger 3)
- Ubfd1 (ubiquitin family domain containing 1)

Predicted targets whose best site is 8mer (104):
- Psmd10 (proteasome (prosome, macropain) 26S subunit, non-ATPase, 10)
- Tnfrsf10b (tumor necrosis factor receptor superfamily, member 10b)
- Plcd4 (phospholipase C, delta 4)
- Megf9 (multiple EGF-like-domains 9)
- Myt1l (myelin transcription factor 1-like)
- Stam (signal transducing adaptor molecule (SH3 domain and ITAM motif) 1)
- Atp1b1 (ATPase, Na+/K+ transporting, beta 1 polypeptide)
- Srr (serine racemase)
- St6galnac5 (ST6 (alpha-N-acetyl-neuraminyl-2,3-beta-galactosyl-1,3)-N-acetylgalactosaminide alpha-2,6-sialyltransferase 5)
- Morc2a (microrchidia 2A)
- Rc3h2 (ring finger and CCCH-type zinc finger domains 2)
- Tbc1d30 (TBC1 domain family, member 30)
- Nrxn1 (neurexin I)
- Npas3 (neuronal PAS domain protein 3)
- Nelfa (negative elongation factor complex member A, Whsc2)
- Tmem200a (transmembrane protein 200A)
- Rims3 (regulating synaptic membrane exocytosis 3)
- Itpr1 (inositol 1,4,5-trisphosphate receptor 1)
- Ap1g1 (adaptor protein complex AP-1, gamma 1 subunit)
- Cpeb3 (cytoplasmic polyadenylation element binding protein 3)
- Hsp90b1 (heat shock protein 90, beta (Grp94), member 1)
- Hnrnpa1 (heterogeneous nuclear ribonucleoprotein A1)
- Dpp8 (dipeptidylpeptidase 8)
- Cyp26b1 (cytochrome P450, family 26, subfamily b, polypeptide 1)
- Zmym4 (zinc finger, MYM-type 4)
- Myrip (myosin VIIA and Rab interacting protein)
- Tmeff2 (transmembrane protein with EGF-like and two follistatin-like domains 2)
- Slamf1 (signaling lymphocytic activation molecule family member 1)
- Thrb (thyroid hormone receptor beta)
- Vcpip1 (valosin containing protein (p97)/p47 complex interacting protein 1)
- Cdh2 (cadherin 2)
- Upp2 (uridine phosphorylase 2)
- Gjc1 (gap junction protein, gamma 1)
- Gars1 (glycyl-tRNA synthetase 1)
- Rfx3 (regulatory factor X, 3 (influences HLA class II expression))
- Golt1b (golgi transport 1B)
- Mamdc2 (MAM domain containing 2)
- Pappa (pregnancy-associated plasma protein A)
- Golim4 (golgi integral membrane protein 4)
- Zbtb41 (zinc finger and BTB domain containing 41)
- Parp6 (poly (ADP-ribose) polymerase family, member 6)
- Dsc1 (desmocollin 1)
- Ids (iduronate 2-sulfatase)
- Pgm2l1 (phosphoglucomutase 2-like 1)
- Nudt5 (nudix hydrolase 5)
- Stard4 (StAR related lipid transfer domain containing 4)
- Kcnb2 (potassium voltage gated channel, Shab-related subfamily, member 2)
- Atad1 (ATPase family, AAA domain containing 1)
- Arl3 (ADP-ribosylation factor-like 3)
- Arf4 (ARF GTPase 4)
- Miga1 (mitoguardin 1)
- Cast (calpastatin)
- Tle4 (transducin-like enhancer of split 4)
- Mgat2 (mannoside acetylglucosaminyltransferase 2)
- Ankib1 (ankyrin repeat and IBR domain containing 1)
- Coq8a (coenzyme Q8A)
- Hcn4 (hyperpolarization-activated, cyclic nucleotide-gated K+ 4)
- Pbx3 (pre B cell leukemia homeobox 3)
- Fbln7 (fibulin 7)
- Ranbp9 (RAN binding protein 9)
- Syt5 (synaptotagmin V)
- Suv39h2 (suppressor of variegation 3-9 2)
- Ncald (neurocalcin delta)
- Vwc2 (von Willebrand factor C domain containing 2)
- Siah3 (siah E3 ubiquitin protein ligase family member 3)
- Nudt3 (nudix hydrolase 3)
- Gatc (glutamyl-tRNA amidotransferase subunit C)
- Hinfp (histone H4 transcription factor)
- Ccnt2 (cyclin T2)
- Pcdh10 (protocadherin 10)
- Fpgt (fucose-1-phosphate guanylyltransferase)
- Ccdc112 (coiled-coil domain containing 112)
- Nlgn1 (neuroligin 1)
- St3gal6 (ST3 beta-galactoside alpha-2,3-sialyltransferase 6)
- Hspb7 (heat shock protein family B (small) member 7)
- Tmcc1 (transmembrane and coiled coil domains 1)
- Akap17b (A kinase anchor protein 17B)
- Ifih1 (interferon induced with helicase C domain 1)
- Yaf2 (YY1 associated factor 2)
- Zfp397 (zinc finger protein 397)
- Sephs1 (selenophosphate synthetase 1)
- Mpzl2 (myelin protein zero-like 2)
- Gfra1 (glial cell line derived neurotrophic factor family receptor alpha 1)
- Saxo2 (stabilizer of axonemal microtubules 2)
- Ddx19a (DEAD box helicase 19a)
- Ankrd12 (ankyrin repeat domain 12)
- Crk (Crk proto-oncogene, adaptor protein)
- Ppp6c (protein phosphatase 6, catalytic subunit)
- Clspn (claspin)
- Mep1a (meprin 1 alpha)
- Mbnl1 (muscleblind like splicing regulator 1)
- Polr2j (polymerase (RNA) II (DNA directed) polypeptide J)
- Dram1 (DNA-damage regulated autophagy modulator 1)
- Mecp2 (methyl CpG binding protein 2)
- Slc10a1 (solute carrier family 10 (sodium/bile acid cotransporter family), member 1)
- Plxna2 (plexin A2)
- Washc4 (WASH complex subunit 4)
- Ralgapb (Ral GTPase activating protein, beta subunit (non-catalytic))
- Scn3a (sodium channel, voltage-gated, type III, alpha)
- Gpr180 (G protein-coupled receptor 180)
- Ergic2 (ERGIC and golgi 2)
- Zbtb10 (zinc finger and BTB domain containing 10)
- Hoxa3 (homeobox A3)
- Klf12 (Kruppel-like transcription factor 12)
